Organism: Mus musculus
Source: MSigDB 2026.2.Mm, Mammalian Phenotype Ontology

Members (5):
Wdr35, Cdx1, Axin1, Msgn1, H13

Gene set: MP_ABSENT_RIBS
absence of all the pairs of bony structures that make up the body wall
Exact source: MP:0000151
